Organism: Homo sapiens
Source: DGIdb

Targets (11):
- IDH1 (isocitrate dehydrogenase (NADP(+)) 1): DTC
- NFE2L2 (NFE2 like bZIP transcription factor 2): DTC
- NR2E3 (nuclear receptor subfamily 2 group E member 3): DTC
- PAX8 (paired box 8): DTC
- POLB (DNA polymerase beta): DTC
- POLH (DNA polymerase eta): DTC
- POLK (DNA polymerase kappa): DTC
- PTH1R (parathyroid hormone 1 receptor): DTC
- SMAD3 (SMAD family member 3): DTC
- TOP1 (DNA topoisomerase I): inhibitor; ChEMBL, TTD
- TYMS (thymidylate synthetase): NCI

Compound: 9-AMINOCAMPTOTHECIN
